# syndactyly type 8

Organism: Danio rerio
Source: Alliance of Genome Resources disease annotations
Evidence codes: IEA electronic annotation

A syndactyly characterized by isolated fusion of the fourth and fifth metacarpals that has material basis in hemizygous or homozygous mutation in the FGF16 gene on chromosome Xq21.1.

Associated genes (1):
- fgf16 (fibroblast growth factor 16): implicated via orthology, IEA based on FGF16 (Hsa)

Identifier: DOID:0111813
Synonyms: fusion of metacarpals 4 and 5; Metacarpal 4 5 Fusion; MF4
Parent terms: is a X-linked recessive disease; is a syndactyly; is a Congenital Hand Deformities
